COG5
Homo sapiens, miEAA, NPInter mature

microRNAs (30):
hsa-miR-548v, hsa-miR-103a-2-5p, hsa-miR-296-3p, hsa-miR-211-5p, hsa-miR-4306, hsa-miR-363-5p, hsa-miR-1284, hsa-miR-188-3p, hsa-miR-509-3p, hsa-miR-223-3p, hsa-miR-4307, hsa-miR-568, hsa-miR-487a-3p, hsa-miR-4280, hsa-miR-595, hsa-miR-4644, hsa-miR-625-3p, hsa-miR-222-3p, hsa-miR-181a-2-3p, hsa-miR-497-3p, hsa-miR-1197, hsa-miR-204-5p, hsa-miR-1207-3p, hsa-miR-590-3p, hsa-miR-3185,
hsa-miR-154-3p, hsa-miR-940, hsa-miR-185-3p, hsa-miR-4271, hsa-miR-1275
